# opposite

Organism: Homo sapiens
Source: Harmonizome dataset GeneRIF Biological Term Annotations
Set type: biological term
Association: gene-biological term associations from literature-supported statements describing functions of genes
Measurement: association by literature curation

Genes (337):
ABCA17P, ABCA7, ABCB1, ACACB, ADIPOQ, ADM, AFP, AGO2, AGRP, AIF1, AKT1, ALB, ANGPT1, ANGPTL8, ANXA10, ANXA5, APOA5, APOC3, APOM, APP, ARHGEF25, ARX, ASIC3, ATF3, ATF4,
ATXN8, BANF1, BCL2, BDNF, BET1, BIN1, BIRC5, BTG2, CALCA, CASP8, CAV1, CCL17, CCL22, CCL5, CCN1, CD14, CD1A, CD1B, CD1C, CD1D, CD200, CD200R1, CD36, CD79A, CD79B,
CD80, CD86, CDH1, CDK2, CDK4, CDK5, CDKN1A, CDKN2A, CEBPB, CEBPD, CENPF, CGA, CGB3, CHRFAM7A, CHRNA7, CHRNA9, CLDN2, CNR1, CNR2, COL1A2, COMT, COX7A1, CPT1A, CR1, CRB1,
CRB2, CREB1, CRHR1, CRHR2, CRP, CSF1, CSF2, CX3CR1, CXCL8, CYBB, CYP19A1, CYP4A11, CYP4F2, DCBLD2, DEFA5, DIAPH1, DLG4, DLK1, DLK2, DRAM1, E2F1, EDN1, EDNRA, EDNRB, EGFR,
EGR1, ELAVL1, ELK1, ELN, EPHA2, EPHX2, EPO, ERRFI1, ESR1, ESR2, F2R, F7, F8, FABP2, FASLG, FASN, FCER2, FCN1, FERMT1, FERMT2, FGF2, FLNA, FMR1, FNDC5, FOSB,
GAPDH, GCG, GHR, GHRL, GIMAP7, GRM1, GRM5, GSTM1, GSTT1, HBP1, HDAC3, HDAC6, HGF, HIF1A, HJV, HLA-DRB1, HMGA2, HMOX1, HNF1A, HOTS, HOXA@, HRAS, HSPA1A, ID1, IDH1,
IDH2, IFNG, IGF1, IGFBP2, IL10, IL2RA, IL4, IL6, IL9, INHBA, IRS1, ITGAV, ITGB5, ITPR1, ITPR3, JUN, JUNB, KCNK2, KCTD10, KDM2A, KIR2DL1, KLF4, KLF5, KLRK1, KMT2A,
LEP, LGALS3, LIN7B, LIPC, LOXL1, LRP6, LTA, MAD2L2, MALT1, MAPK1, MAPK8, MBD2, MBL2, MBNL1, MBNL2, MBNL3, MICA, MICB, MICU1, MICU2, MIR145, MIR205, MIR21, MMP1, MMP14,
MMP2, MMP3, MRPL41, MT2A, MT3, MTHFR, MTO1, MTOR, MUCL3, MUTYH, MXD1, MYC, MYLIP, NAB2, NAT2, NDUFA13, NEIL1, NF2, NFKB1, NOS1, NOS2, NOS3, NPC1, NPPB, NPR1,
NPR3, NR3C1, NR4A1, NRG3, NT5C, NT5C3A, NUAK1, OGDH, OXT, OXTR, P2RX3, PAX6, PAX8, PCK1, PCSK9, PEBP1, PER2, PEX14, PEX19, PEX5, PGLYRP1, PGR, PIK3CA, PIK3CG, PIK3R1,
PLA2G7, PLAUR, POLA1, POLB, POLH, POLI, POLK, POLL, POLM, PPARG, PPP3CB, PRKACA, PRKCA, PRKCH, PRKCQ, PROCR, PRODH, PROX1, PSG1, PTBP1, PTEN, PTGER2, PYCARD, RAC1, RAPGEF3,
RECK, REV1, REV3L, RGS5, RHOA, RIPK1, RPA1, S100A4, SEMA3A, SEMA3C, SERPINE1, SGK1, SIRT1, SIRT3, SLC18A2, SLC25A20, SLC6A3, SLC6A4, SLC7A2, SMAD3, SMAD4, SMUG1, SMURF1, SMURF2, SNAI2,
SNCA, SP1, SRC, SREBF2, STK11, STMN2, STUB1, TARDBP, TERT, TFAP2A, TFF1, TGFB1, THBD, THBS1, TIMP1, TIMP2, TMF1, TNF, TNFRSF11B, TNFRSF1A, TNFSF10, TP53, TPM1, TRPV1, TTR,
UCN3, UCP2, UGT1A, VEGFA, VNN1, VSIG4, VWF, XRCC3, YWHAE, ZBTB40, ZNF366, ZNF804A
